Therapeutic Target Database, successful target

Drugs by highest clinical status
Approved: Acitretin (inhibitor)
Phase 3: Napabucasin
Phase 2: Golotimod (inhibitor)
Phase 1/2: Atiprimod (inhibitor); OPB-31121 (inhibitor); IMX-110 (inhibitor); GLG-801 (inhibitor); WP-1066 (inhibitor); NT219
Phase 1: OPB-51602 (inhibitor); TAK-114 (modulator); WP1220; DSP-0337; OPB-111077
Patented: Quinoline carboxamide derivative 2 (inhibitor); Peptidomimetic analog 3 (inhibitor); PMID26394986-Compound-11 (inhibitor); Flavonoid derivative 5 (inhibitor); Salicylic acid derivative 6 (inhibitor); Gold-complexed thiosaccharide derivative 2 (inhibitor); Peptidomimetic analog 1 (inhibitor); Quinoline carboxamide derivative 1 (inhibitor); Salicylic acid derivative 4 (inhibitor); PMID26394986-Compound-12 (inhibitor); PMID26394986-Compound-21 (inhibitor); Salicylic acid derivative 5 (inhibitor); PMID26394986-Compound-20 (inhibitor); PMID26394986-Compound-43; PMID26394986-Compound-50 (inhibitor); PMID26394986-Compound-44 (inhibitor); PMID26394986-Compound-51 (inhibitor); Salicylic acid derivative 3 (inhibitor); Quinoline carboxamide derivative 3 (inhibitor); Pyrazole derivative 62 (inhibitor); Pyrazole derivative 63 (inhibitor); Flavonoid derivative 3 (inhibitor); Peptide analog 7 (inhibitor); Salicylic acid derivative 1 (inhibitor); Gold-complexed thiosaccharide derivative 1 (inhibitor); Gold-complexed thiosaccharide derivative 3 (inhibitor); PMID26394986-Compound-22 (inhibitor); Pyrazole derivative 65 (inhibitor); Pyrazole derivative 64 (inhibitor); PMID26394986-Compound-42 (inhibitor); Peptidomimetic analog 2 (inhibitor); Pyrazole derivative 66 (inhibitor); PMID26394986-Compound-52 (inhibitor); Salicylic acid derivative 2 (inhibitor); Salicylic acid derivative 7 (inhibitor); PMID26394986-Compound-53 (inhibitor); Flavonoid derivative 1 (inhibitor); PMID26394986-Compound-54 (inhibitor); Peptidomimetic analog 4 (inhibitor); PMID26394986-Compound-13 (inhibitor); Tri-substituted purine derivative 1 (inhibitor); Flavonoid derivative 4 (inhibitor); Flavonoid derivative 2 (inhibitor); PMID26394986-Compound-Figure16 (inhibitor); PMID26394986-Compound-Figure17 (inhibitor); Oxazole derivative 1 (inhibitor); Curcumin analog 2 (inhibitor); Curcumin analog 1 (inhibitor); Peptidomimetic analog 5 (inhibitor); Platinum IV complexe 1 (inhibitor); PMID26394986-Compound-10 (inhibitor)
Investigative: GNF-PF-1399 (inhibitor)

Function: Signal transducer and transcription activator that mediates cellular responses to interleukins, KITLG/SCF, LEP and other growth factors. Once activated, recruits coactivators, such as NCOA1 or MED1, to the promoter region of the target gene. May mediate cellular responses to activated FGFR1, FGFR2, FGFR3 and FGFR4. Binds to the interleukin-6 (IL-6)-responsive elements identified in the promoters of various acute-phase protein genes. Activated by IL31 through IL31RA. Acts as a regulator of inflammatory response by regulating differentiation of naive CD4(+) T-cells into T-helper Th17 or regulatory T-cells (Treg): deacetylation and oxidation of lysine residues by LOXL3, leads to disrupt STAT3 dimerization and inhibit its transcription activity. Involved in cell cycle regulation by inducing the expression of key genes for the progression from G1 to S phase, such as CCND1. Mediates the effects of LEP on melanocortin production, body energy homeostasis and lactation (By similarity). May play an apoptotic role by transctivating BIRC5 expression under LEP activation. Cytoplasmic STAT3 represses macroautophagy by inhibiting EIF2AK2/PKR activity. Plays a crucial role in basal beta cell functions, such as regulation of insulin secretion (By similarity).
Class: Transcription factor
Synonyms: Acute-phase response factor; APRF
Gene: STAT3
Target: Signal transducer and activator of transcription 3 (STAT3)
